Transcription factor: FOXI3 (forkhead box I3)
Species: Homo sapiens
Database: ChEA3 tissue library, other lower GI
Content: genes co-expressed with the factor in samples of this tissue

Co-expressed genes (300):
RP11-402K9.1, RP11-104D3.2, TRIM43CP, MAGEA8, AC005251.3, RP11-493E3.2, C10orf120, RP11-349G13.2, OR6C68, PPATP1, AC009274.6, KRTAP5-5, NF1P9, DLEC1P1, RPL10AP6, CICP22, EEF1A1P39, RP11-163G10.4, PTP4A1P2, TLK1P1, ABCC12, CTD-2537I9.19, USP8P1, AC005077.8, RP11-567G24.1,
TMEM270, RP4-595K12.1, KRT8P7, MICOS10P3, HNRNPA1P37, AC097533.1, AC008850.3, CPXCR1, AC005094.2, SRP68P2, RP5-972B16.2, STIP1P3, RP11-364P2.2, RP11-30M20.1, KNOP1P5, GINS1, PROS2P, RPSAP14, RP11-98D18.7, AC007618.3, RPSAP1, BPIFB4, IGLL3P, RPL31P63, KRT18P42,
RP11-452G18.1, PLAAT1, AC004870.5, TCP1P1, GAPDHP33, AC093698.1, RPL12P1, YBX3P1, CIMIP2B, RP1-102E24.1, RP3-382I10.3, ACTBP12, DNAAF4, RP11-144H23.2, EEF1A1P33, LRRC37A14P, CSTL1, FLG2, CH17-78J1.1, OLIG1, RPL35AP30, MAGEA2, RP11-349N19.2, RP11-3L10.3, PEBP1P3,
NTF6A, KIAA0319, RPL23AP66, APOF, ACTBP1, RP11-423E7.1, TYMS, RP11-642D6.1, RP3-450M14.1, SPDYE21, PSMC1P8, CTNNA1P1, RP3-339A18.3, AC012354.8, GOLGA2P2Y, PROSER3, MPC1L, RP1-49C23.1, RP11-397E7.1, MTPAP, AC066692.3, SLC25A5P2, COX7A2P2, OR1D4, RP11-447L10.1,
FAM181A, OBP2B, TPM3P7, RP11-147L13.7, KRT18P33, NLRP9P1, ARF4P1, AMY1C, EIF4A1P8, CRYBB3, LSM12, PPP1R8P1, RP4-775C13.1, CIDEA, ACTB, PFKFB1, HTATSF1P1, RP11-473P24.2, CTD-2302E22.5, AC019129.1, RP11-333A23.1, U82695.9, MAL, CDC20P1, EEF1B2P4,
PROP1, DDX4, KIR2DL3, RP11-795F19.5, TUBB8, GOT2P2, MTND1P2, RP11-435P24.2, CEACAM3, HNRNPA1P5, ACTG1P15, RPS3AP29, SCTR, C6orf136, RP11-529J17.3, CRIP3, S100A10, C14orf39, RPL6P8, RP11-46A10.8, SDS, RPL10AP5, KRT18P15, RPEL1, RP11-20I23.3,
NUS1P1, CFAP157, C22orf42, RP11-613M5.1, KRT87P, LGALS14, RP1-152L7.8, IL4, PRAMEF1, RP11-32P22.1, C11orf16, CGB1, RP11-555K12.1, TCTN1, AP000620.1, RPL35AP3, CTC-441N14.4, RP11-11M20.2, RP11-205A8.3, EBNA1BP2, CES5AP1, TMEM151B, AC009060.2, AC007899.3, RP11-302F12.2,
SNAI3, MTCO1P24, ADGRG5, UBE2FP2, RP11-655M14.4, TRAV26-1, LRRC36, PRSS45P, DBNDD1, ANKRD65, SLC48A1, LDHAP7, RPL29P23, RP4-654C18.1, RP11-357K9.2, RP11-15H7.2, NRBF2P4, RBMX2P1, SNTG2, LRRC53, CBX3P3, GPR42, FGF18, ZNF653, PGP,
RP3-323K23.3, H1-8, ZC2HC1C, ALG1L6P, AC010412.1, AC022405.1, TEX46, DNAAF6, RP11-452K12.6, RP11-468E2.2, TSPAN16, H3P12, LYG2, CCDC34, AC007016.3, KIR3DX1, GOLGA8IP, SLC35F4, RP11-341D18.6, RPL35AP26, RP11-66N5.2, DUX4L51, CTD-2301A4.1, F8A3, EMC8,
HNRNPA1P71, CFAP298, CST6, RP11-435I10.4, TUBD1, RP11-123M21.2, ABCA7, RP11-357G3.2, CTC-329H14.1, HNRNPA1P65, RP11-365F18.1, OR7E39P, CCDC17, HNRNPA1P35, SFTPD, RSPH3, AP000344.4, AC079250.1, ROPN1L, GRIN2B, RP11-379K17.9, BORCS8, ANKK1, RP11-33I11.3, SPMIP5,
CTD-2022H16.3, DNAAF1, ARGFX, ST13P11, OLA1P2, AP000580.1, NXF3, NHLRC1, SLC22A14, HMGB3P22, GJA8, MAGEC2, CTD-2127O16.2, RP3-369A17.6, RP11-569D9.5, FAM170A, IGFL1, FLG, CFAP90, CLDN16, LEUTX, TRIM49C, RP11-432M8.17, SUMO2P1, SLC32A1,
PRAMEF2, CRIPTOP7, TRIM49, HOXC13, MRPL45P1, SOSTDC1, CTB-95D12.1, STRC, MAGEC1, RP11-432M8.11, TPT1P5, PPP1R12BP1, CT47A7, KRT75, SSX1, TRIM49D1, RP11-688H10.1, WFDC9, SSX2, TRIM53AP, RPL5P5, RPE65, OR2T3, HSPD1P7, TCF24
